# autosomal recessive limb-girdle muscular dystrophy type 28

Organism: Xenopus tropicalis
Source: Alliance of Genome Resources disease annotations
Evidence codes: IEA electronic annotation

An autosomal recessive limb-girdle muscular dystrophy characterized by progressive muscle weakness affecting the proximal and axial muscles of the upper and lower limbs that has material basis in homozygous or compound heterozygous mutation in the HMGCR gene on chromosome 5q13.

Associated genes (1):
- hmgcr (3-hydroxy-3-methylglutaryl-CoA reductase): implicated via orthology, IEA based on HMGCR (Hsa)

Identifier: DOID:0061130
Synonyms: autosomal recessive limb-girdle muscular dystrophy-28; LGMDR28; Limb-girdle, type 28R; MYOPATHY, LIMB-GIRDLE, ADULT-ONSET
Parent terms: is a autosomal recessive limb-girdle muscular dystrophy
